Organism: Homo sapiens
Source: Harmonizome dataset NURSA Protein-Protein Interactions
Set type: interacting protein
Association: protein-protein associations by co-occurrence of proteins in complexes recovered using IP-MS
Measurement: protein complex by immuno-precipitation followed by mass spectrometry

Genes (1):
SPAG9

Set: MAPK8IP3
mitogen-activated protein kinase 8 interacting protein 3. The protein encoded by this gene shares similarity with the product of Drosophila syd gene, required for the functional interaction of kinesin I with axonal cargo. Studies of the similar gene in mouse suggested that this protein may interact with, and regulate the activity of numerous protein kinases of the JNK signaling pathway, and thus function as a scaffold protein in neuronal cells. The C. elegans counterpart of this gene is found to regulate synaptic vesicle transport possibly by integrating JNK signaling and kinesin-1 transport. Several alternatively spliced transcript variants of this gene have been described, but the full-length nature of some of these variants has not been determined. [provided by RefSeq, Jul 2008] (NCBI Entrez Gene Database, 23162)
Link: http://www.ncbi.nlm.nih.gov/gene/23162
